Organism: Mus musculus
Source: MSigDB 2026.2.Mm, GO biological process

Members (76):
P2ry1 Nr2e1 P2rx4 Wdr47 Ndn Ccr2 Scrib Adat3 Lrp8 Ccl2 Socs7 Pmp22 Fubp1 Pi4ka Matn2 Srgap2 Foxg1 Cdk5r2 Cx3cl1 Idh2 Reln Vim Atp1b2 Mboat7 Cx3cr1
Lamb1 Rtn4 Dcx Cdk5r1 Grin1 Ptprb Ptger2 Arhgef7 P2ry12 Csf1 Crkl Ctnnb1 Tspo Lrp1 Ntm Mmp14 Zmiz1 Prcd Enpp1 Ptprz1 Vcan Epha4 Fas Fgf9 Hexb
Adgrg1 Stap1 Trem2 Gli3 Fn1 Sun1 Cdk5 Ccl3 Col3a1 Tgfb2 Cd9 Disc1 Cers2 Sun2 Pafah1b1 Ulk4 Dab2ip Cspg4 Gpr183 Apcdd1 Syne2 Efemp1 Tiam1 Bmerb1 Adat2
Dab1

Set: GOBP_GLIAL_CELL_MIGRATION
glial cell migration
Exact source: GO:0008347
